Phenotype: abnormal locomotor behavior
Species: Rattus norvegicus
Database: Rat Genome Database, Mammalian Phenotype annotations
Description: altered ability or inability to move from place to place in response to stimuli
Identifier: MP:0001392
Synonyms: abnormal locomotion; abnormal locomotor activity; abnormal locomotor behaviour; abnormal locomotory behavior; abnormal locomotory behaviour
Parent terms: is a abnormal voluntary movement
Child terms with annotated genes: decreased locomotor activity (13); abnormal locomotor coordination (10); positive geotaxis (1); behavioral arrest (1); abnormal vertical activity (13); abnormal locomotor response to cocaine (1); increased locomotor activity (1)

Genes whose perturbation gives this phenotype (6):
- Dpp4 (dipeptidylpeptidase 4): PMID:14568317
- Ghsr (growth hormone secretagogue receptor): PMID:27129673
- Gnal (G protein subunit alpha L): PMID:31678405
- Grk6 (G protein-coupled receptor kinase 6): PMID:20410529
- Lamp2 (lysosome associated membrane protein 2): PMID:29720683
- Reln (reelin): PMID:12820163

Further genes annotated to more specific terms (28):
- Adcy3 (adenylate cyclase 3)
- Arsb (arylsulfatase B)
- Bace1 (beta-secretase 1)
- Cacna1a (calcium voltage-gated channel subunit alpha1 A)
- Cacna1c (calcium voltage-gated channel subunit alpha1 C)
- Cplx1 (complexin 1)
- Dmd (dystrophin)
- Drd1 (dopamine receptor D1)
- Fmr1 (fragile X messenger ribonucleoprotein 1)
- Gad1 (glutamate decarboxylase 1)
- Gla (galactosidase, alpha)
- Hcn1 (hyperpolarization-activated cyclic nucleotide-gated potassium channel 1)
- Htt (huntingtin)
- Mc4r (melanocortin 4 receptor)
- Mecp2 (methyl CpG binding protein 2)
- Mkx (mohawk homeobox)
- Myo5a (myosin VA)
- Ngly1 (N-glycanase 1)
- Nlgn3 (neuroligin 3)
- Nmb (neuromedin B)
- Nrg1 (neuregulin 1)
- Park7 (Parkinsonism associated deglycase)
- Pax6 (paired box 6)
- Pink1 (PTEN induced kinase 1)
- Prkar1b (protein kinase cAMP-dependent type I regulatory subunit beta)
- Shank2 (SH3 and multiple ankyrin repeat domains 2)
- Slc9a6 (solute carrier family 9 member A6)
- Ube3a (ubiquitin protein ligase E3A)
